# deubiquitinase activity

Organism: Canis lupus familiaris
Source: Gene Ontology annotations
Aspect: molecular function
Evidence codes: IBA biological aspect of ancestor; IEA electronic annotation

An isopeptidase activity that cleaves ubiquitin from a target protein to which it is conjugated.

Genes annotated directly (1):
- DESI2 (desumoylating isopeptidase 2): enables, IBA; IEA

Genes annotated directly: enables, IEA (11):
- EIF3F (eukaryotic translation initiation factor 3 subunit F)
- JOSD1 (Josephin domain containing 1)
- OTUD5 (OTU deubiquitinase 5)
- STAMBP (STAM binding protein)
- UCHL3 (ubiquitin C-terminal hydrolase L3)
- USP12 (ubiquitin specific peptidase 12)
- USP15 (ubiquitin specific peptidase 15)
- USP25 (ubiquitin specific peptidase 25)
- USP44 (ubiquitin specific peptidase 44)
- USP47 (ubiquitin specific peptidase 47)
- USP5 (ubiquitin specific peptidase 5)

Further genes annotated to more specific terms (88):
A0A8I3MBE8, A0A8I3MU41, A0A8I3NBQ5, A0A8I3NC61, A0A8I3S643, ATXN3, BAP1, COPS5, CYLD, EIF3H, FUNDC2, JOSD2, LOC119868753, LOC119868881, LOC119869165, LOC119869187, LOC119874734, LOC119877067, LOC119878356, LOC119878383, LOC119878700, LOC119878915, LOC610150, MINDY1, MINDY2,
MINDY3, MINDY4, MINDY4B, MPND, OTUB1, OTUB2, OTUD1, OTUD3, OTUD4, OTUD6A, OTUD6B, OTUD7A, OTUD7B, OTULIN, PSMD14, SENP3, STAMBPL1, TANK, TNFAIP3, UCHL1, UCHL5, USP1, USP10, USP11, USP13,
USP14, USP16, USP18, USP19, USP2, USP20, USP21, USP22, USP24, USP26, USP28, USP3, USP30, USP31, USP32, USP33, USP34, USP35, USP36, USP37, USP38, USP39, USP4, USP40, USP42,
USP43, USP46, USP48, USP49, USP50, USP53, USP54, USP7, USP8, VCPIP1, YOD1, ZRANB1, ZUP1

Identifier: GO:0101005
Synonyms: ubiquitinyl hydrolase activity
Parent terms: is a ubiquitin-like protein peptidase activity
Child terms with annotated genes: cysteine-type deubiquitinase activity (94); K63-linked deubiquitinase activity (9); metal-dependent deubiquitinase activity (9); histone deubiquitinase activity (5); K48-linked deubiquitinase activity (13)
